microRNA set: Nasopharyngeal cancer
Species: Homo sapiens
Database: miEAA, MNDR precursor

microRNAs (5):
hsa-mir-92b, hsa-mir-29c, hsa-mir-223, hsa-mir-17, hsa-mir-20a
